# extracellular exosome assembly

Organism: Bos taurus
Source: Gene Ontology annotations
Aspect: biological process
Evidence codes: IEA electronic annotation

The aggregation, arrangement and bonding together of a set of components to form an extracellular vesicular exosome, a membrane-bounded vesicle that is released into the extracellular region by fusion of the limiting endosomal membrane of a multivesicular body with the plasma membrane. Exosomes are defined by their size, which generally ranges from 30 nm to 100 nm.

Genes annotated directly (1):
- CD34 (CD34 molecule): involved in, IEA

Identifier: GO:0071971
Synonyms: extracellular vesicular exosome assembly
Parent terms: is a vesicle organization; is a organelle assembly; part of extracellular exosome biogenesis
